Gene group: Octopamine receptors (OCTR)
Species: Drosophila melanogaster
Database: FlyBase gene groups
Identifier: FBgg0000133
Parent terms: subgroup of Amine receptors (AMR)

Members (6):
- Octbeta3R (Octopamine beta3 receptor)
- Octalpha2R (alpha2-adrenergic-like octopamine receptor)
- Oamb (Octopamine receptor in mushroom bodies)
- Octbeta1R (Octopamine beta1 receptor)
- Octbeta2R (Octopamine beta2 receptor)
- Oct-TyrR (Octopamine-Tyramine receptor)
